# regulation of synaptic membrane adhesion

Organism: Rattus norvegicus
Source: Gene Ontology annotations
Aspect: biological process
Evidence codes: IDA direct assay; IEP expression pattern; IMP mutant phenotype; ISO sequence orthology

Any process that modulates the frequency, rate or extent of adhesion between pre- and post-synaptic membranes.

Genes annotated directly (7):
- Lrfn3 (leucine rich repeat and fibronectin type III domain containing 3): involved in, IDA (occurs in glutamatergic synapse; occurs in hippocampal formation) PMID:27480238; IMP (occurs in glutamatergic synapse; occurs in hippocampal formation) PMID:27480238
- Magi2 (membrane associated guanylate kinase, WW and PDZ domain containing 2): involved in, IDA (occurs in GABA-ergic synapse; occurs in hippocampal formation) PMID:23751499; IMP (occurs in GABA-ergic synapse; occurs in hippocampal formation) PMID:23751499
- Mapk14 (mitogen activated protein kinase 14): involved in, ISO
- Mdga1 (MAM domain containing glycosylphosphatidylinositol anchor 1): involved in, ISO
- Mdga2 (MAM domain containing glycosylphosphatidylinositol anchor 2): involved in, ISO
- Pcdh8 (protocadherin 8): involved in, IDA (occurs in glutamatergic synapse; occurs in hippocampal formation) PMID:17988630; IMP (occurs in glutamatergic synapse; occurs in hippocampal formation) PMID:17988630
- Taok2 (TAO kinase 2): involved in, IDA (occurs in glutamatergic synapse; occurs in hippocampal formation) PMID:17988630; IEP (occurs in glutamatergic synapse; occurs in hippocampal formation) PMID:17988630; IMP (occurs in glutamatergic synapse; occurs in hippocampal formation) PMID:17988630

Identifier: GO:0099179
Synonyms: regulation of synapse adhesion between pre- and post-synapse
Parent terms: is a regulation of cell-cell adhesion; is a regulation of synapse organization
Regulates: regulates synaptic membrane adhesion
